Macroorchidism
Homo sapiens, Harmonizome dataset DisGeNET Gene-Disease Associations

The presence of abnormally large testes. (Human Phenotype Ontology, HP_0000053)

Link: https://www.disgenet.org/browser/0/1/0/C1263023
Set type: disease
Association: gene-disease associations curated from genetic association studies
Measurement: genetic association by data aggregation from genome-wide association and other genetic association studies

Genes (16):
- MED12 (mediator complex subunit 12)
- IGSF1 (immunoglobulin superfamily member 1)
- UPF3B (UPF3B regulator of nonsense mediated mRNA decay)
- FMR1 (fragile X messenger ribonucleoprotein 1)
- RBMX (RNA binding motif protein X-linked)
- GNAS (GNAS complex locus)
- LHCGR (luteinizing hormone/choriogonadotropin receptor)
- ZDHHC9 (zDHHC palmitoyltransferase 9)
- PTEN (phosphatase and tensin homolog)
- HUWE1 (HECT, UBA and WWE domain containing E3 ubiquitin protein ligase 1)
- AKT1 (AKT serine/threonine kinase 1)
- ARX (aristaless related homeobox)
- AGA (aspartylglucosaminidase)
- MECP2 (methyl-CpG binding protein 2)
- NF1 (neurofibromin 1)
- CLIC2 (CLIC family member 2)
